# Embryonic Structures

Organism: Homo sapiens
Source: miEAA, miRWalk Organs mature

microRNAs (12):
hsa-miR-302a-3p, hsa-miR-122-5p, hsa-miR-27b-3p, hsa-miR-27a-3p, hsa-miR-24-3p, hsa-miR-222-3p, hsa-miR-196a-5p, hsa-miR-126-3p, hsa-miR-19a-3p, hsa-miR-155-5p, hsa-miR-125b-5p, hsa-miR-21-5p
